microRNA set: negative regulation of sequestering of calcium ion (GO:0051283)
Species: Homo sapiens
Database: miEAA, GO Annotations indirect mature

microRNAs (25):
hsa-miR-593-3p, hsa-miR-3138, hsa-miR-4633-3p, hsa-miR-4487, hsa-miR-3155b, hsa-miR-324-5p, hsa-miR-6851-5p, hsa-miR-516b-5p, hsa-miR-6500-5p, hsa-miR-8071, hsa-miR-124-3p, hsa-miR-4520-3p, hsa-miR-3191-5p, hsa-miR-6764-3p, hsa-miR-3155a, hsa-miR-326, hsa-miR-6874-5p, hsa-miR-6134, hsa-miR-877-3p, hsa-miR-330-5p, hsa-miR-3689d, hsa-miR-7847-3p, hsa-miR-484, hsa-miR-518c-5p, hsa-miR-6824-3p
